Relations of Homo sapiens CCDC6 in MSigDB transcription factor motif sets, through Pathway Commons

CCDC6 has its expression controlled by AR; CEBPA; GABPA; GABPB2; IRF1; IRF2; IRF7; IRF8; MAX; MAZ; MIF; MYC; MYCN; NR3C1; PITX2; RFX1; SP1; STAT1; STAT2; TCF3; TFDP1; TLX2; YY1; ZNF384.